Organism: Candida tropicalis MYA-3404
Source: Gene Ontology annotations
Aspect: molecular function
Evidence codes: IEA electronic annotation

Genes annotated directly (3):
- CTRG_04572: enables, IEA
- OST1: enables, IEA
- WBP1: enables, IEA

GO term: dolichyl-diphosphooligosaccharide-protein glycotransferase activity
Catalysis of the reaction: dolichyl diphosphooligosaccharide + protein L-asparagine = dolichyl diphosphate + a glycoprotein with the oligosaccharide chain attached by glycosylamine linkage to protein L-asparagine.
Identifier: GO:0004579
Synonyms: asparagine N-glycosyltransferase activity; dolichyl-diphosphooligosaccharide-protein glycosyltransferase activity; dolichyl-diphosphooligosaccharide:protein-L-asparagine oligopolysaccharidotransferase activity; dolichyldiphosphooligosaccharide-protein glycosyltransferase activity; dolichyldiphosphooligosaccharide-protein oligosaccharyltransferase activity; dolichyldiphosphoryloligosaccharide-protein oligosaccharyltransferase activity
Parent terms: is a oligosaccharyl transferase activity
